Organism: Rattus norvegicus
Source: Gene Ontology annotations
Aspect: biological process
Evidence codes: IBA biological aspect of ancestor; IEA electronic annotation; ISO sequence orthology; ISS sequence or structural similarity

Genes annotated directly (9):
- Abca12 (ATP binding cassette subfamily A member 12): acts upstream of or within, ISO | involved in, IEA; ISO
- Abca3 (ATP binding cassette subfamily A member 3): involved in, ISS; IEA; ISO
- Abca7 (ATP binding cassette subfamily A member 7): involved in, ISS; ISO
- Nfkb1 (nuclear factor kappa B subunit 1): acts upstream of, ISO
- Pparg (peroxisome proliferator-activated receptor gamma): acts upstream of, ISO | involved in, ISO
- Nr1h2 (nuclear receptor subfamily 1, group H, member 2): acts upstream of, ISO | acts upstream of or within, ISO | involved in, IBA; ISO
- Mir206 (microRNA 206): acts upstream of, ISO
- Apoa1 (apolipoprotein A1): involved in, ISS; ISO
- Nr1h3 (nuclear receptor subfamily 1, group H, member 3): acts upstream of, ISO | involved in, ISS; IBA; ISO

Genes annotated directly: involved in, IEA; ISO (6):
- Abca1 (ATP binding cassette subfamily A member 1)
- Abcg1 (ATP binding cassette subfamily G member 1)
- Abcg4 (ATP binding cassette subfamily G member 4)
- Eepd1 (endonuclease/exonuclease/phosphatase family domain containing 1)
- Gps2 (G protein pathway suppressor 2)
- Pltp (phospholipid transfer protein)

Genes annotated directly: involved in, ISO (11):
Sirt1, Lrp1, Abca8, Adipoq, Pon1, Apoe, Trem2, Ptch1, Ces1d, Zdhhc8, Cav1

GO term: positive regulation of cholesterol efflux
Any process that increases the frequency, rate or extent of cholesterol efflux. Cholesterol efflux is the directed movement of cholesterol, cholest-5-en-3-beta-ol, out of a cell or organelle.
Identifier: GO:0010875
Parent terms: is a regulation of cholesterol efflux; is a positive regulation of cholesterol transport
Regulates: positively regulates cholesterol efflux
